# secretory dimeric IgA immunoglobulin complex

Organism: Rattus norvegicus
Source: Gene Ontology annotations
Aspect: cellular component
Evidence codes: IEA electronic annotation; ISO sequence orthology

A dimeric form of secretory IgA immunoglobulin complex.

Genes annotated directly (1):
- Jchain (joining chain of multimeric IgA and IgM): part of, IEA; ISO

Identifier: GO:0071752
Synonyms: secretory dimeric IgA antibody
Parent terms: is a dimeric IgA immunoglobulin complex; is a secretory IgA immunoglobulin complex
